# increased susceptibility to bacterial infection

Organism: Mus musculus (genes given as human orthologs)
Source: Harmonizome dataset MPO Gene-Phenotype Associations
Set type: phenotype
Association: gene-phenotype associations from phenotyping studies of knockout mice
Measurement: association by various assays depending on phenotype

greater likelihood that an organism will develop ill effects from a bacterial infection or from components of or toxins produced by bacteria (Mammalian Phenotype Ontology, MP_0002412)

Genes (259):
ADAMTS13, ADCYAP1R1, ADH5, AHR, AICDA, AIM2, ANK1, ANXA6, APCS, APOE, ASGR1, ASGR2, ASH1L, ASTE1, ATF2, ATG16L1, BAZ1B, BCL10, BCL3, BCL6, BPIFA1, BTK, C1QA, C3, C4A,
C5, C5AR1, CAMP, CAPG, CARD9, CAV1, CBLIF, CBY1, CCR2, CCR5, CD1D, CD274, CD36, CD40, CD47, CD5L, CDH1, CDKN2A, CEBPB, CEBPE, CERK, CFAP36, CFB, CFD, CFH,
CFTR, CHRNA3, CLEC4D, CLIC4, CR2, CRTAM, CSF2, CSF3, CUX1, CX3CR1, CXCR2, CYBA, CYBB, CYBC1, DAAM2, DAPP1, DCLRE1A, DEFB1, DLG2, DUSP1, DUSP3, E2F4, ELANE, FAS, FASLG,
FBXO7, FCGR1A, FCMR, FCN1, FES, FGG, FOS, FPR1, G6PC3, GBA2, GBP3, GBP5, GPC3, GPR15, GRN, GSK3A, GSTA4, HAMP, HLA-DMA, HLA-E, HLA-G, HNRNPD, HPS5, HSF1, IFIT2,
IFNAR1, IFNE, IFNG, IFNGR1, IFNGR2, IFT80, IKZF1, IL10, IL10RB, IL12B, IL17A, IL17F, IL17RE, IL18, IL1B, IL1R1, IL22, IL22RA1, IL23A, IL27RA, IL6, IRAK4, IRF1, IRF4, ITGAD,
ITGAM, ITGAX, ITGB2, JAK3, JAM3, JCHAIN, JDP2, KIF1C, KMT2E, KPTN, LBP, LCN2, LCP1, LGALS3, LIF, LMNB2, LRIG1, LTA, LTB, LY96, LYST, MAP2K3, MAPKAPK2, MARCHF5, MARCO,
MDN1, MIER1, MIGA2, MIR155, MMP10, MMP3, MMP8, MSR1, MST1R, MUC5B, MYD88, MYO7A, MYSM1, NCAPH, NCF4, NCOA3, NCR1, NFKB1, NFKBIA, NLRC4, NOD2, NOS2, NOS3, NR1H2, NR1H3,
OCA2, OLFM4, PADI4, PDLIM2, PEX3, PGLYRP1, PIAS1, PIGR, PIK3CG, PIK3R1, PILRA, PKLR, PLAC8, PLAUR, PLEKHM2, PML, PON2, PRF1, PRKCE, PRMT2, PTX3, PUS7L, RAC2, RAG2, RASA4,
RASSF1, REL, RELB, RETREG3, RHBDF2, RIF1, RIPK4, RNASEH2B, RORC, SCD, SELE, SELP, SERPINB1, SERPINE1, SFTPA1, SIGLEC1, SLAMF6, SLAMF8, SLC11A1, SLC16A2, SLC29A3, SLCO2B1, SLPI, SMPD1, SPIB,
SPNS2, SPP1, SPTA1, ST6GAL1, STARD13, STAT1, STAT4, TBK1, TICAM1, TIRAP, TLR1, TLR2, TLR4, TLR5, TNF, TNFRSF1A, TNFRSF1B, TNFSF12, TOM1L2, TP73, TPI1, TPSAB1, TRADD, TRAF3IP3, TREX1,
TRPM2, TRPV2, TRPV3, UBD, UMOD, UNC93B1, USP18, VSIG4, VWF

Link: http://www.informatics.jax.org/searches/Phat.cgi?id=MP:0002412
